# PMC3109866__F1

Organism: Homo sapiens
Source: Harmonizome dataset PFOCR Pathway Figure Associations 2024
Set type: pathway
Association: protein-pathway associations extracted from figures in published literature
Measurement: association by literature curation

Converging Pathways in Lifespan Regulation (Pathway Figure Optical Character Recognition, )

Genes (8):
- IST1 (IST1 factor associated with ESCRT-III)
- PDK1 (pyruvate dehydrogenase kinase 1)
- PTEN (phosphatase and tensin homolog)
- RHEB (Ras homolog, mTORC1 binding)
- RICTOR (RPTOR independent companion of MTOR complex 2)
- SGK1 (serum/glucocorticoid regulated kinase 1)
- TSC1 (TSC complex subunit 1)
- TSC2 (TSC complex subunit 2)

Study: PMC3109866
Link: https://pfocr.wikipathways.org/figures/PMC3109866__F1.html
